# regulation of R7 cell differentiation (GO:0045676)

Organism: Drosophila melanogaster
Source: FlyEnrichr library GO Biological Process GeneRIF
Set type: genes linked to the term through PubMed papers that mention both

Genes (14):
- Debcl (Death executioner Bcl-2)
- Delta (delta)
- Egfr (Epidermal growth factor receptor)
- G9a (G9a)
- Mcm10 (Minichromosome maintenance 10)
- N (Notch)
- Nf-YB (Nuclear factor Y-box B)
- peb (pebbled)
- salm (spalt major)
- salr (spalt-related)
- ss (spineless)
- stan (starry night)
- Su(var)205 (Suppressor of variegation 205)
- Uch (Ubiquitin carboxy-terminal hydrolase)
